Organism: Homo sapiens
Source: Enrichr library CellMarker 2024
Set type: marker genes of a cell type
Resource: http://bio-bigdata.hrbmu.edu.cn/CellMarker/

Genes (16):
CDH5, CXCR4, FLT1, KIT, MCAM, PECAM1, PLVAP, S1PR1, S1PR2, S1PR3, S1PR4, S1PR5, SELE, SELP, TEK, VCAM1

Gene set: Endothelial Cell Bone Marrow Human
